Set: conductance
Species: Homo sapiens
Database: Harmonizome dataset Phosphosite Textmining Biological Term Annotations
Set type: biological term
Association: protein-biological term associations by occurrence of biological term in abstracts of publications describing phosphosite on protein
Measurement: association by text-mining

Genes (54):
AKT1 AQP1 AQP4 ASIC1 ASIC2 ATP12A CALM1 CAMK2A CFTR CLCN3 CREB1 DAPK1 GABRB3 GJA1 GJA8 GJB3 GRIA1 GRIN2A GRIN2B GRIN2C HCN4 HTR3A HVCN1 KCNE2 KCNE3
KCNJ10 KCNJ11 KCNJ3 KCNK10 KCNK2 KCNMA1 KCNN2 KCNN4 KRT18 MSN MYL12B NDRG1 NHERF1 NME1 NOS3 OPRM1 PIKFYVE PPP1R1B PRKAA1 PYGB RYR2 SCNN1B SCNN1G SGK1 SLC4A4
SLC9A3 STXBP1 TARDBP VDAC1
